negative regulation of cell proliferation involved in kidney development
Macaca mulatta, Gene Ontology annotations

Any process that stops, prevents or reduces the frequency, rate or extent of cell proliferation involved in kidney development.

Identifier: GO:1901723
Synonyms: down regulation of cell proliferation involved in kidney development; down-regulation of cell proliferation involved in kidney development; downregulation of cell proliferation involved in kidney development
Parent terms: is a negative regulation of cell population proliferation
Regulates: negatively regulates cell proliferation involved in kidney development
Child terms with annotated genes: negative regulation of glomerular mesangial cell proliferation (2)
Aspect: biological process
Evidence codes: ISS sequence or structural similarity

Genes annotated directly (1):
- FLCN (folliculin): involved in, ISS

Further genes annotated to more specific terms (2):
BMP4 BMP7
